Organism: Homo sapiens
Source: TFLink, small- and large-scale evidence

Targets (181):
CSTB NSMCE2 UBE2Q1 LYG2 ATP6V0C ZNF292 PES1 STX4 GABARAP SUPV3L1 RCAN1 RAB21 XKR9 SHPK SEC24C PAPPA SLC61A1 TOP3A ATP6V1G1 KLHL12 HEXA RENBP NEURL2 ATG14 ATP6AP1
ASPSCR1 GLA RIN3 TSC1 WASHC5 VAC14 ATF7IP2 GBA1 CPNE2 SLC38A7 ARFGEF2 VPS33A ISLR2 RETREG2 BAX ARL8B ITGA7 PEPD CENPP SPINK9 SLC36A1 TULP3 UBE4B PDE12 BROX
MED28 CLN3 FADS2 GALNS SYT12 TRAPPC2L RNF185 IGF2R RUFY1 ZC3H18 VSIG10L TRMO GPATCH3 UROD TMC6 CEP162 SKAP2 SPPL3 WASHC2C METAP1D SLC66A1 DNAJC8 LACTB2 ARHGAP12 NAGLU
WASHC2A ALDH6A1 SIRAL1 GALC LIN52 QTRT1 FNDC3A SIRT1 CTSA CLCN6 NUDC MAFG STRIP1 WDR81 TOM1 CTNS RIMOC1 HAGH USF2 DOHH DCPH1 USP31 GTF2A1 ZZZ3 AMDHD2
MTHFR AFF4 LAMP1 RMND1 FDX2 ATP6V1C1 SNX8 COLEC11 COMMD9 AKR7A2 NAGPA HNRNPH2 PPT1 FOXM1 NRBF2 MFSD1 GNPTG RHNO1 RAD9A TCN2 AIDA VPS26A AGTRAP GRN GIT2
DVL2 SREK1 VMA12 CLCN7 POLDIP2 NOL8 OPLAH COA7 GPRASP3 VPS41 ZNF507 ZFYVE26 COMMD4 WWP2 RPUSD4 RCBTB1 GAA FEN1 VPS35L AP5Z1 SLC25A12 EPS15L1 LRRC37A3 VPS11 LMTK2
SMCR8 HPS1 CNPPD1 GFI1B TPP1 SUMF1 MCOLN1 GATB VMA21 ATP6V1H TMEM258 EOGT ALG1 HECTD3 CTSD SBNO1 MARCHF8 SLC35B2 UTP20 GET3 RNF220 TRMT1 KAT5 RAB22A MFF
BLOC1S1 TSR3 FAHD1 SPNS1 NUDCD3 DPP7

Transcription factor: ZNF354B (zinc finger protein 354B)
